# Cul3-RING ubiquitin ligase complex

Organism: Homo sapiens
Source: Harmonizome dataset GO Cellular Component Annotations 2025
Set type: cellular component
Association: gene-cellular component associations from curated gene annotations
Measurement: association by literature curation

A ubiquitin ligase complex in which a cullin from the Cul3 subfamily and a RING domain protein form the catalytic core; substrate specificity is conferred by a BTB-domain-containing protein. (Gene Ontology, GO_0031463)

Genes (59):
ARIH1, CCIN, CUL3, DEPDC5, ENC1, GAN, GLMN, IVNS1ABP, KBTBD12, KBTBD2, KBTBD3, KBTBD6, KBTBD7, KBTBD8, KCTD10, KCTD13, KCTD17, KCTD2, KCTD5, KEAP1, KLHL1, KLHL10, KLHL11, KLHL12, KLHL13,
KLHL15, KLHL17, KLHL18, KLHL2, KLHL20, KLHL21, KLHL22, KLHL23, KLHL24, KLHL25, KLHL27, KLHL28, KLHL29, KLHL3, KLHL30, KLHL35, KLHL38, KLHL4, KLHL40, KLHL41, KLHL42, KLHL5, KLHL6, KLHL7, KLHL8,
KLHL9, LZTR1, PDCD6, PEF1, RBX1, SPOP, SPOPL, TNFAIP1, ZSWIM8

Link: http://amigo.geneontology.org/amigo/term/GO:0031463
